microRNA set: threonyl-tRNA aminoacylation (GO:0006435)
Species: Mus musculus
Database: miEAA, GO Annotations indirect mature

microRNAs (14):
- mmu-miR-495-3p
- mmu-miR-15a-5p
- mmu-miR-1195
- mmu-miR-326-3p
- mmu-miR-139-5p
- mmu-miR-28b
- mmu-miR-3082-5p
- mmu-miR-330-5p
- mmu-miR-28c
- mmu-miR-5135
- mmu-miR-1192
- mmu-miR-1199-5p
- mmu-miR-3089-5p
- mmu-miR-706
